dendritic spine morphogenesis
Canis lupus familiaris, Gene Ontology annotations

The process in which the anatomical structures of a dendritic spine are generated and organized. A dendritic spine is a protrusion from a dendrite and a specialized subcellular compartment involved in synaptic transmission.

Identifier: GO:0060997
Parent terms: is a neuron projection development; is a neuron projection morphogenesis; is a dendritic spine organization; part of dendrite morphogenesis; part of dendritic spine development
Aspect: biological process
Evidence codes: IBA biological aspect of ancestor; IEA electronic annotation; ISS sequence or structural similarity

Genes annotated directly (2):
- CDC42 (cell division cycle 42): involved in, ISS
- DOCK10 (dedicator of cytokinesis 10): involved in, IBA; IEA

Genes annotated directly: involved in, IEA (6):
- ZNF365 (zinc finger protein 365)
- EPHB3 (EPH receptor B3)
- SHANK1 (SH3 and multiple ankyrin repeat domains 1)
- SHANK3 (SH3 and multiple ankyrin repeat domains 3)
- EPHB1 (EPH receptor B1)
- CTNND2 (catenin delta 2)
